Organism: Xenopus laevis
Source: Alliance of Genome Resources disease annotations
Evidence codes: IEA electronic annotation

Associated genes (1):
- lig4.L: implicated via orthology, IEA based on LIG4 (Hsa)

Disease: DNA ligase IV deficiency
A combined T cell and B cell immunodeficiency that has material basis in a mutation in the LIG4 gene, a DNA ligase, encoding a protein essential for V(D)J recombination and DNA double-strand break (DSB) repair through nonhomologous end joining (NHEJ). Patients present with immunodeficiency and developmental and growth delay.
Identifier: DOID:0060021
Synonyms: DNA Ligase IV Syndrome; LIG4-related disorder; LIG4-related disorders; LIG4 Syndrome
Parent terms: is a autosomal recessive disease; is a combined T cell and B cell immunodeficiency; is a Growth Disorders; is a Craniofacial Abnormalities
